Organism: Homo sapiens
Source: UniBind robust binding sites (part 6 of 8)
Method: ChIP-seq peaks with a well-placed motif match, within 1000 bases of a transcription start site; from most of the collection's experiments

Genes with a site, most supported first, continued:
ANK2, TRAM1L1, SYNPO2, PGRMC2, ENSG00000290022, IL15, ENSG00000249741, GUSBP5, TMEM131L, GASK1B-AS1, NUDT19P5, LOC101928007, NPY1R, TRIM61, HMGB2, HPGD, ENSG00000251584, MIR4455, SLC9A3-OT1, ENSG00000225138, TENT4A, LINC02226, MIR4458HG, AC091965.1, LOC100419318,
RETREG1, MYO10, PRLR, DAB2, ENSG00000289699, AC008875.3, PELO, ITGA1, ANKRD55-AS1, IL6ST, IL6ST-DT, ENSG00000248727, LRRC70, ENSG00000269961, AC010280.1, IQGAP2, ATG10, MEF2C-AS2, MEF2C, MEF2C-AS1, AC020900.1, ERAP1, EFNA5, CAMK4, TRIM36,
HSD17B4, ENSG00000250602, SLC22A4, LINC02863, AC010307.3, PPP2CA, MIR3661, ENSG00000270177, ENSG00000272772, CDC23, CDC25C, ENSG00000280987, UBE2D2, PCDHA4, PCDHB1-AS1, AC244517.9, ENSG00000287726, CCDC69, MIR378H, SOX30, C5orf52, LSM11, LOC124901122, IL12B, ENSG00000249738,
C1QTNF2, ZBED8, FBLL1, RANBP17, STC2, LINC01411, HRH2, THOC3, GPRIN1, NSD1, HNRNPH1, MRNIP, MRNIP-DT, AC008443.3, MIR4645, FARS2, LYRM4, AL138885.2, AL138885.3, GCNT2, SMIM13, AL445430.2, AL157373.2, ENSG00000234261, RNU6-1114P,
GMPR, LOC105374971, KAAG1, H3C3, H4C4, H2BC8, H2AC8, H3C6, ENSG00000290055, MIR3143, H2AC12, AL645939.4, AL645939.5, HLA-H, ENSG00000230521, RNF39, DDAH2, FKBPL, PSMB8-AS1, PSMB8, PSMB9, AL645941.1, ZBTB22, KCTD20, PXT1,
DNAH8, LRFN2, TREML2, KLC4, TTBK1, VEGFA, AL136131.3, LINC03040, RUNX2, CRISP3, ENSG00000216775, CILK1, SACK1B, CGAS, RNU6-975P, ME1, ENSG00000213204, CFAP206, FOXO3, FYN-DT, HS3ST5, HSF2, SMPDL3A, AL034349.1, L3MBTL3,
SAMD3, TMEM200A, LINC01013, SGK1, PDE7B-AS1, ENSG00000286646, SLC35D3, TNFAIP3, ENSG00000237499, ARFGEF3, UTRN, FBXO30, EPM2A-DT, ULBP2, LOC124901457, Z97205.2, RPS6KA2, MIR3939, DLL1, LOC442497, ELFN1-AS1, ENSG00000271253, HDAC9, POLR1F, MACC1,
GIRGL, SP4, ENSG00000290069, TRA2A, PALS2, GSDME, CYCS, ENSG00000288962, LINC02981, HOXA10-HOXA9, ENSG00000277469, PLEKHA8, LOC105375216, ENSG00000237004, ENSG00000228015, TRG-AS1, TRGV7, INHBA, GLI3, UBE2D4, GCK, MYO1G, C7orf57, LINC02848, AC092634.4,
BNIP3P11, ENSG00000272693, AUTS2, PMS2P7, STAG3L3, CLDN4, EIF4H, ENSG00000290729, YWHAG, SSC4D, SEMA3D, STEAP2, STEAP2-AS1, AC002456.1, TRRAP, SMURF1, PTCD1, CPSF4, ATP5MF, ATP5MF-PTCD1, ENSG00000278586, SH2B2, DPY19L2P2, KMT2E, ENSG00000239569,
LINC02577, IMMP2L, ENSG00000243243, AASS, ENSG00000234418, CADPS2, ASB15-AS1, POT1, ENSG00000224897, GRM8, AKR1B10, DGKI, ENSG00000289438, ATP6V0A4, KIAA1549, MIR6892, ZNF777, GIMAP6, GIMAP2, LOC128092247, WDR86, WDR86-AS1, LOC389602, ENSG00000243479, ENSG00000289418,
ENSG00000225365, LINC01022, MIR5707, CLN8, KBTBD11-OT1, ENSG00000291048, BLK, TRMT9B, MTUS1, PSD3, CSGALNACT1, DOK2, NPM2, DMTN, SLC39A14, AC011726.3, PNMA2, PNOC, AC021678.2, LOC107986935, UNC5D, AC137579.1, ENSG00000233170, DDHD2, AC084024.4,
AC069120.1, TCIM, POMK, ENSG00000289275, AC064807.2, RGS20, SDCBP, CA8, AC068389.1, MTFR1, RDH10-AS1, LY96, IL7, MRPS28, AC012533.1, CPNE3, TMEM64, SLC26A7, CCNE2, LAPTM4B, MATN2, STK3, ANKRD46, ENSG00000253395, RIMS2,
ENSG00000253477, ENSG00000285982, KCNV1, AC027451.1, MAL2, ENSG00000253258, LRATD2, LOC101927822, MROH6, ENSG00000255050, NAPRT, ENSG00000279605, EPPK1, CYC1, RANBP6, LURAP1L, DMRTA1, IFT74-AS1, SPINK4, SPMIP6, DNAJB5, ENSG00000285130, TMC1, GCNT1, LNCARSR,
FRMD3-AS1, AL353743.2, KIF27P2, DAPK1, SPIN1, IARS1, AL161729.2, NANS, CT70, ENSG00000289987, PTPN3, LPAR1, HSDL2, ENSG00000237073, AKNA, ASTN2, SH2D3C, ST6GALNAC6, EEIG1, MIR199B, MIR3154, CERCAM, MIGA2, LOC124900275, EXOSC2,
QRFP, PRRT1B, RXRA, MIR4669, LOC101928525, ENTPD2, UAP1L1, LRRC26, MIR3621, RNF224, BX255925.4, ZMYND19, MIR602, GTPBP6, MID1, GRPR, NHS, DDX53, ENSG00000228933, PRRG1, ENSG00000250349, LINC03099, MKRN4P, PORCN, PORCN-DT,
EBP, ENSG00000286268, WDR13, SUV39H1, TSR2, MSN, IL2RG, ENSG00000285171, CITED1, ENSG00000278039, FTX, ENSG00000277922, TENT5D, CHMP1B2P, POF1B, ARMCX6, RAB9B, TMSB15B, ENSG00000231728, RBM41, SLC6A14, SEPTIN6, ENSG00000279601, HPRT1, SMIM10,
CT55, SAGE1, ENSG00000291054, CSAG1, MAGEA12, CSAG4, ARHGAP4, UBL4A, RAB39B, RPS4Y1, AC006040.1, PRKY, LINC01770, GNB1-DT, TNFRSF14, AL008733.1, ZBTB48, CAMTA1-AS3, Z98884.1, ENSG00000232912, AL357140.4, CENPS, CENPS-CORT, AL139424.1, TARDBP,
LINC02766, ENSG00000285853, NBPF1, ARHGEF10L, ALDH4A1, PLA2G2C, ENSG00000226664, ENSG00000283234, ZBTB40, TCEA3, ENSG00000255054, CNKSR1, ENSG00000231207, LOC105376892, FGR, PTAFR, SNORD99, AC092265.1, LAPTM5, LINC01778, PUM1, SNRNP40, ZCCHC17, TINAGL1, ENSG00000229167,
MTMR9LP, MARCKSL1, AC114489.1, TMEM54, AC099565.1, GJB5, TFAP2E-AS1, AL139286.2, AIRIM, RNA5SP44, PABPC4, KCNQ4, AC119677.1, AC093151.8, ENSG00000204060, ENSG00000288955, ATP6V0CP4, HYI, HYI-AS1, ARTN, ENSG00000285649, PLK3, GPBP1L1, POMGNT1, TMEM275,
ATPAF1, PDZK1IP1, ENSG00000225762, TUT4, AL591167.1, ZYG11B, ENSG00000230138, TTC22, MYSM1, ENSG00000237352, KANK4, ROR1-AS1, IL23R, AL353771.1, DNAJB4, AC103591.3, GIPC2, LRRC8C, LRRC8C-DT, ENSG00000271949, RPL5, MTF2, CNN3, ENSG00000235501, DPH5,
DPH5-DT, LINC01676, HENMT1, AL160171.1, ELAPOR1, RNU6-792P, TMIGD3, ADORA3, KCND3, WNT2B, LRIG2, LRIG2-DT, BCL2L15, ENSG00000225650, AL157904.1, LOC105378933, AL139420.2, ENSG00000223804, ENSG00000290569, SRGAP2C, RUMY2, ENSG00000233586, AC246785.3, RNVU1-28, PDZK1,
PIAS3, LIX1L, AC243547.2, LOC124904613, LOC128071544, ACP6, RNVU1-7, RNVU1-22, ENSG00000274020, ENSG00000285062, NOTCH2NLB, ENSG00000274265, ENSG00000289614, ENSG00000286185, NOTCH2NLC, LOC124904411, H2BC21, ANXA9, CELF3, AL589765.4, AL589765.6, C2CD4D, S100A16, SNAPIN, ADAR,
KCNN3, ENSG00000289103, THBS3, ENTREP3, SEMA4A, PMF1, PMF1-BGLAP, AL590666.3, AL590666.1, ENSG00000286005, KCNJ10, SLAMF1, ARHGAP30, ADAMTS4, UAP1, ENSG00000259788, PBX1, ENSG00000234142, AL359962.3, AL031726.2, LOC101928596, ENSG00000285622, SLC19A2, Z99572.1, DNM3,
MIR199A2, ENSG00000230630, AL137796.1, AL353708.1, LHX4, ENSG00000230124, CFH, ENSG00000289697, LHX9, ENSG00000229747, LINC00862, AC104461.1, LAD1, AC119427.1, ENSG00000223396, IPO9, IPO9-AS1, ENSG00000223774, PTPN7, PTPRVP, UBE2T, CYB5R1, ADORA1, ENSG00000224671, ENSG00000288925,
BTG2, BTG2-DT, ETNK2, LEMD1-DT, RAB29, ENSG00000279946, DYRK3, DYRK3-AS1, IL10, ENSG00000289071, RNU5A-8P, SLC30A1, LINC02608, ATF3, ENSG00000282718, KCTD3, SLC30A10, MTARC1, ENSG00000286231, FAM177B, TLR5, LOC124904522, CAPN8, LBR, AL117348.1,
LINC01703, ITPKB-IT1, RPS18P3, LOC124904535, LOC101927401, H2AC25, H2BC26, RNF187, ENSG00000279306, RHOU, NUP133, ENSG00000223635, ENSG00000224407, AL360006.1, AL161640.1, ERO1B, OPN3, CHML, AL133390.1, AKT3, ZBTB18, ENSG00000289055, ENSG00000289439, DRC8, ENSG00000272195,
KIF26B, ENSG00000230813, OR2T10, ZMYND11, DIP2C-AS1, LARP4B-DT, ENSG00000234556, ENSG00000289994, ENSG00000288922, ENSG00000242147, MIR3155A, MIR3155B, PRKCQ, PRKCQ-AS1, GATA3, CELF2-AS2, PROSER2-AS1, CCDC3, ENSG00000203414, ENSG00000237540, BEND7, VIM, ST8SIA6-AS1, BMI1, ENSG00000277563,
PRTFDC1, AL512598.1, ENSG00000285859, ENSG00000232624, ENSG00000290014, ZEB1, RNU6ATAC11P, SNORD3J, RPL13AP19, OGDHL, A1CF, ENSG00000227121, IPMK, PHYHIPL, SLC16A9, ENSG00000254271, HNRNPH3, HKDC1, PALD1, AC073176.2, LOC105378353, VSIR, DDIT4-AS1, RNU6-883P, PLAU,
DUSP13B, AC010997.3, ZNF503, ZNF503-AS2, ZCCHC24, DYDC1, PANK1-AS1, AL358613.2, BLNK, DNMBP-AS1, NDUFB8, ENSG00000255339, SFXN3, ENSG00000273485, CALHM2, ENSG00000289972, RBM20, ENSG00000289954, GPAM, HABP2, ENSG00000288933, TDRD1, LOC124902559, PWWP2B, LINC02870,
MIR6743, LMNTD2-AS1, TALDO1, AP2A2, KRTAP5-4, ENSG00000230834, MIR4686, AC131971.1, LOC101927708, TRPC2, ENSG00000229093, TRIM22, ZNF215, AC087280.2, LINC02709, ENSG00000289976, KC877392.1, GALNT18, USP47, ENSG00000255400, PDE3B, KCNJ11, ABCC8, ENSG00000287898, PAX6,
RCN1, LMO2, PRR5L, ALX4, MDK, ARFGAP2, MADD-AS1, MIR4487, ENSG00000254780, ENSG00000255146, DTX4, LOC102723575, SAXO4, AP003559.1, MYRF-AS1, BEST1, SCGB1A1, AHNAK, ATL3, RTN3, ZFTA, LOC102723878, AP005273.1, NRXN2, PPP2R5B,
GPHA2, ENSG00000277599, AP000769.6, ENSG00000279243, OVOL1-AS1, KLC2, LOC124902694, AP001107.3, ENSG00000289560, B4GAT1, B4GAT1-DT, GRK2, CHKA, ENSG00000255236, LINC02747, IL18BP, MIR3165, ENSG00000256448, DNAJB13, LOC100421622, UCP3, AP001189.5, KCTD14, LOC124902723, NAALAD2,
CRYAB, REXO2, CADM1, JAML, PHLDB1, BCL9L, MIR4492, RN7SL688P, CENATAC, ENSG00000255121, USP2, USP2-AS1, ENSG00000289553, SORL1, SORL1-AS1, MIR100HG, LOC124900305, GRAMD1B, NRGN, ESAM, SLC37A2, ENSG00000255027, ADAMTS15, AC007406.1, WNT5B,
ENSG00000289832, CACNA2D4, TULP3, ENSG00000242444, CCND2, CCND2-AS1, ENSG00000285901, ENSG00000290063, ATN1, U47924.1, GDF3, A2M, RNU7-60P, AC008115.1, RNU6-491P, ERP27, ARHGDIB, ST8SIA1, BCAT1, ENSG00000255921, AC022509.3, SSPN-AS1, AC022509.4, TSPAN11, LINC02387,
ENSG00000233381, RPLP2P4, BICD1, BICD1-AS1, FGD4, KIF21A, REDIC1, LRRK2, LINC01779, PCED1B-AS1, VDR, ENSG00000269514, AQP6, SLC4A8, GALNT6, FIGNL2, ACVR1B, TAMALIN, ENSG00000257389, ENSG00000241146, SOAT2, ESPL1, HOXC12, ENSG00000277994, ENSG00000251151,
HOXC10, HOXC-AS1, AC012531.1, ENSG00000289854, ENSG00000257477, LACRT, ENSG00000257390, MMP19, AC025162.2, INHBC, SLC26A10P, ENSG00000257953, LRIG3, DPY19L2, TSPAN8, LOC124902964, LINC02882, ENSG00000257364, CAPS2, PPFIA2-AS2, AC024909.1, ATP2B1, ATP2B1-AS1, AC009522.1, ENSG00000258290,
ENSG00000257345, KRT19P2, HAL, ENSG00000257878, ANKS1B, AC078916.1, ARL1, IGF1, C12orf75, AC079174.1, RPL30P12, CRY1, PRDM4-AS1, ACACB, HVCN1, ALDH2, RPL7AP60, ENSG00000257476, RN7SKP216, MED13L, AC079384.2, PEBP1, LINC02423, PXN, NRAV,
HNF1A-AS1, AC084018.2, LINC01089, ENSG00000289831, ZCCHC8, AC127002.2, ENSG00000280120, AC068790.6, ENSG00000249345, AC079949.1, AC079949.5, AC026336.2, ENSG00000279283, SKA3, MRPL57, LINC00540, SPATA13, ENSG00000273167, C1QTNF9, LOC105370122, ENSG00000230641, RASL11A, LINC00365, LINC00426, N4BP2L1,
AL627232.1, FREM2, FOXO1, FHP1, ENSG00000226519, SMIM2-AS1, GTF2F2, SLC25A30, RNU2-6P, LRCH1, AL157813.1, ENSG00000289900, CYSLTR2, EBPL, SPRYD7, KLF12, GPR180, ENSG00000234267, ENSG00000285448, TEX30, LINC00460, ENSG00000229792, F7, AL355075.3, RPS26P9,
RNASE4, ENSG00000259171, MIR6717, ARHGEF40, TRAV3, TRAJ24, TRAJ23, AJUBA, PABPN1, SLC22A17, ENSG00000273618, DHRS4L1, FITM1, LOC124903413, NYNRIN, ENSG00000287142, ENSG00000279423, NKX2-8, GEMIN2, ENSG00000286099, AL133485.3, TRIM9, FERMT2, AL163953.1, ENSG00000285774,
RTN1, SIX1, MNAT1, HIF1A, ENSG00000258777, AKAP5, HSPA2-AS1, SPTB, GPX2, RAB15, SLC10A1, LOC646548, AC004825.2, MIR7843, ENSG00000133961, MLH3, AF111167.1, ENSG00000289340, FOS, TMEM63C, ENSG00000258743, HISLA, FOXN3, KCNK13, ENSG00000287663,
AL135818.1, AL135818.3, ENSG00000258446, CPSF2, NDUFB1, GSC, ENSG00000285205, MIR3173, AL356017.1, LINC02292, CLMN, AL133467.2, LINC01550, AL160313.1, ENSG00000275161, LINC02285, LOC124903386, EXOC3L4, ENSG00000259374, KIF26A, ENSG00000258748, ENSG00000289840, AL512357.2, VESTAR, CDCA4,
BTBD6, CRIP2, IGHV1-24, IGHVII-49-1, IGHV4-55, IGHVIII-82, AC090983.1, GABRB3, APBA2, KLF13, OTUD7A, LOC105370777, ENSG00000259409, BMF, BUB1B, AC020658.3, ENSG00000279537, ANKRD63, IVD, AC013356.3, DLL4, OIP5, NUSAP1, LTK, LOC105370791,
ENSG00000260282, ELL3, PATL2, B2M, SORD2P, DUOXA1, AC020891.1, LEO1, AC018926.2, PRTG, C2CD4B, AC103740.2, OAZ2, RBPMS2, PIF1, LINC01169, FEM1B, ENSG00000260657, MYO9A, SENP8, ENSG00000243007, NEO1, NPTN, STRA6, FAM219B,
ENSG00000260152, SCAPER, LOC105370906, AC104758.2, AC090260.1, CTSH, MIR184, LOC128071545, MEX3B, CPEB1, CPEB1-AS1, MFGE8, RNU7-195P, MIR9-3HG, ANPEP, IDH2, ENSG00000259685, FES, RGMA, CHSY1, ENSG00000260803, HBAP1, NME4, ENSG00000230428, RAB11FIP3,
NHLRC4, ENSG00000279441, FBXL16, ENSG00000260403, MEIOB, MLST8, ELOB, AC092117.1, AC004233.2, AC012676.1, VASN, ENSG00000275515, METTL22, ENSG00000260764, AC027277.2, CIITA, ANKS4B, LOC105371123, ENSG00000258186, APOBR, SULT1A2, SULT1A1, SLC7A5P1, ENSG00000288632, ENSG00000281348,
GDPD3, BCKDK, TRIM72, TGFB1I1, ENSG00000280132, GPT2, AC007603.1, TENT4B, LOC124903770, LINC02128, RPGRIP1L, FTO, ENSG00000245694, MT1E, PLLP, CCL22, CX3CL1, MMP15, CES3, MATCAP1, FHOD1, AC027682.4, DPEP2, DUS2, DDX28,
MIR6773, ESRP2, RNU4-30P, ST3GAL2, ENSG00000279591, ZFHX3, HCCAT5, FA2H, ARLNC1, CMIP, ENSG00000288554, ENSG00000261471, IL17C, SLC22A31, ANKRD11-AS2, CPNE7, ENSG00000198211, DBNDD1, AC129507.3, AC087392.5, MIR22, ENSG00000262810, AC090617.1, AC118754.2, ARRB2,
TM4SF5, ENSG00000280254, ENSG00000230201, C17orf107, ENSG00000227495, SMIM48, AC004706.1, MIR4520-1, MIR4520-2, ENSG00000274114, ENSG00000290366, BCL6B, AC003688.2, ACAP1, ENSG00000272884, SHBG, SAT2, ENSG00000279174, MYH10, TMEM220, TMEM220-AS1, ENSG00000285220, AC005224.1, ENSG00000179277, AC002553.1,
AC093484.2, ENSG00000277108, AC093484.4, SNORD49A, AC104024.3, AC020558.6, MYO15A, SHMT1, ENSG00000263934, LOC124903956, NOS2, VTN, SARM1, UNC119, PROCA1, RAB34, AC024267.3, LOC101927018, TAOK1, MIR4523, ANKRD13B, CORO6, AC011840.3, ENSG00000279431, AC005562.1,
ENSG00000248121, ENSG00000290395, RPS17P3, ENSG00000278977, MYO1D, ENSG00000267312, 7SK, RDM1, ENSG00000275688, CCL15, ENSG00000275613, YWHAEP7, ARHGAP23, AC006449.1, EPOP, LRRC37A11P, ENSG00000266013, CACNB1, MSL1, CDC6, ENSG00000287644, AC019349.1, KRT13, KRT19, KRT42P,
WNK4, DUSP3, CFAP97D1, SLC25A39, LOC124904009, ITGA2B, HEXIM2-AS2, ENSG00000289729, AC068234.3, NPEPPS, SP6, AC018521.7, PRR15L, ENSG00000289599, NFE2L1-DT, CBX1, SKAP1, MIR10A, HOXB9, ENSG00000244649, LINC03057, ZNF652, ZNF652-AS1, NGFR, AC006487.2,
AC027801.1, ENSG00000250282, XYLT2, EPN3, NOG, MSI2, ENSG00000286788, MIR142, SEPTIN4, MIR4729, AC025048.7, BRIP1, ENSG00000289293, MRC2, ENSG00000264813, MILR1, MIR6080, ARHGAP27P1-BPTFP1-KPNA2P3, AC007448.5, RPL17P41, ENSG00000230258, SOX9, ENSG00000266501, CPSF4L, ENSG00000234721,
CDR2L, AC087749.2, ST6GALNAC2, ST6GALNAC1, LOC105274304, MXRA7, ENSG00000279572, C1QTNF1, LINC01978, RPTOR, ENSG00000289764, RPL31P7, BAIAP2, AC027601.4, MIR4740, ENSG00000278200, ENSG00000289140, AC139149.1, PYCR1, ENSG00000279744, AC124283.1, FN3K, AC087222.1, ENSG00000266575, ENSG00000289061,
ENSG00000266149, AP005432.1, LINC01254, APCDD1, ENSG00000267165, CIDEA, AQP4-AS1, CDH2-AS1, ENSG00000265888, MIR924HG, ENSG00000286583, LMAN1, CCDC102B, LOC100421257, LINC02864, AC015819.2, ZNF516, ZNF516-DT, ATP9B, AC010641.2, C2CD4C, WDR18, ABCA7, POLR2E, CBARP,
ATP5F1D, RPS15P9, IZUMO4, PEAK3, THOP1, SMIM24, PIP5K1C, PLIN4, MYDGF, DPP9-AS1, ENSG00000290068, NRTN, RFX2-AS1, CAMSAP3, ADAMTS10, ZNF559, ZNF559-ZNF177, ZNF177, OLFM2, C3P1, MRPL4, ATG4D, QTRT1, MIR199A1, CARM1,
RGL3, ZNF439, ZNF763, ZNF844, TNPO2, AC018761.3, CALR, MIR6515, DAND5, AC011446.3, ADGRE2, AKAP8L, WIZ, RASAL3, UCA1, CLEC4OP, CYP4F36P, ENSG00000279198, AC008764.7, ENSG00000279748, F2RL3, USHBP1, AC010463.3, NIBAN3, COLGALT1,
UNC13A, JAK3, ZNF253, AC123912.1, PLEKHF1, PEPD, PDCD2L, HAMP, DMKN, GAPDHS, ETV2, ARHGAP33, HCST, ENSG00000280023, ZFP82, AC011479.4, C19orf33, ACP7, ENSG00000290031, EID2, AC118344.1, SERTAD3-AS1, LTBP4, B3GNT8, AC243960.1,
CD79A, ZNF526, AC011497.1, CEACAM1, BCL3, CBLC, APOE, AC005757.1, ERCC2, SIX5, CCDC8, NPAS1, NAPA, EMP3, GRIN2D, IZUMO1, NUCB1-AS1, AC026803.2, HRC, TEAD2, DKKL1, FCGRT, MED25, ENSG00000269540, KCNC3,
ENSG00000142539, LRRC4B, C19orf81, CLEC11A, KLK12, VSIG10L, NKG7, ENSG00000268957, ZNF350-AS1, ZNF614, ZNF534, NCR1, SBK3, AURKC, ZNF749, RNF225, AC144450.1, PXDN, ID2-AS1, GREB1, GACAT3, RN7SKP168, SDC1, AC023137.1, HS1BP3-IT1,
TDRD15, ENSG00000224361, AC013267.2, KIF3C, CIMIP2C, MAPRE3, DPY30, ENSG00000288937, ENSG00000285925, LINC02613, AC013480.1, MTA3, LINC01819, SIX2, ENSG00000239332, AC008280.3, AC092839.2, ENSG00000227799, ENSG00000202344, ENSG00000272180, CCDC85A, OTX1, ENSG00000288932, ENSG00000232046, CNRIP1,
BMP10, OR7E91P, PAIP2B, SLC4A5, ENSG00000230477, ENSG00000182814, RMND5A, CD8A, ENSG00000266931, ANAPC1P2, ENSG00000213355, ANKRD20A8P, ANKRD33BP1, ASTL, CNNM4, ZAP70, VWA3B, CRACDL, NPAS2, CREG2, IL1R2, IL1R1, IL1R1-AS1, LINC01159, MRPS9,
MRPS9-AS2, MRPS9-AS1, ROSSALIND, ST6GAL2, MTLN, AC012442.1, CKAP2L, ENSG00000234997, LINC01191, DPP10, DPP10-AS1, ENSG00000236255, ENSG00000224967, INHBB, AC073257.2, TFCP2L1, LOC105373604, MED15P3, MIR4784, ZEB2, ENSG00000273537, ENSG00000277444, LOC105373682, CACNB4, ACVR1C,
LINC01806, DPP4, ENSG00000230918, CSRNP3, GORASP2, CYBRD1, SLC25A12, ENSG00000289413, DLX2, CDCA7, LINC01960, LINC01305, AC010894.3, HOXD3, FKBP7, ENSG00000224063, ENSG00000226553, CALCRL, COL5A2, ENSG00000233766, STK17B, HECW2, CASP10, FASTKD2, MDH1B,
AC083900.1, PTH2R, FN1, ENSG00000230695, MREG, LINC01963, TUBA4B, SPEG, EPHA4, AC079834.2, CT75, IRS1, AC010735.2, CCL20, B3GNT7, EFHD1, ENSG00000289129, AC013726.1, AC114812.2, AGAP1-IT1, GBX2, GBX2-AS1, ENSG00000222449, ESPNL, ENSG00000279484,
IFT54, AGXT, RNA5SP122, SRXN1, TMEM74B, RAD21L1, NSFL1C, ENSG00000241690, C20orf141, CHGB, AL050403.2, AL158042.1, BTBD3, SPTLC3, BFSP1, DSTN, AL160411.1, AL136090.1, LINC03125, ZNF337, ENSG00000226465, AL078587.1, AL078587.2, ID1, ENSG00000289875,
MIR3193, ABALON, AL133343.1, C20orf203, DNMT3B, ACTL10, AL356652.1, ENSG00000279253, FER1L4, CNBD2, NDRG3, TLDC2, LINC00489, SRSF6, ENSG00000288000, GDAP1L1, SLPI, MATN4, AL021578.1, WFDC2, CTSA, NEURL2, SLC12A5-AS1, SLC13A3, EYA2,
AL137078.1, PREX1, CSE1L-DT, SNORD12, RIPOR3, NFATC2, CYP24A1, CASS4, AL157414.1, RBM38, ENSG00000218018, ENSG00000124097, CTCFL, CIMIP1, ENSG00000228340, LOC105372710, MIR1-1HG, SLC17A9, BIRC7, MIR3196, SLC2A4RG, RNU1-134P, C20orf204, TCEA2, NRIP1,
RNGTTP1, AF124730.1, GRIK1-AS3, TIAM1, TCP10L, PAXBP1, EPCIP-AS1, DNAJC28, CBR1, ENSG00000289001, ERG, ENSG00000288266, MX2, ENSG00000184012, LINC00112, LINC00479, ENSG00000289322, RNA5SP492, TFF1, AP001625.2, U2AF1, ENSG00000286549, AATBC, LRRC3, LRRC3-DT,
ENSG00000289857, LINC00316, SLC19A1, LINC01694, ADA2, MIR648, USP18, ENSG00000281548, LINC02891, PRODHLP, CCDC116, ENSG00000254308, C22orf15, DERL3, ENSG00000218537, TTC28, Z93930.3, LIF, LIF-AS2, OSM, RNU6-564P, AC004832.4, GAL3ST1, PLA2G3, ENSG00000227813,
AL008719.1, TPTEP2-CSNK1E, ENSG00000291015, KCNJ4, GTPBP1, AL021707.8, GRAP2, ENSG00000229999, ENSG00000235513, SHISA8, TNFRSF13C, PHETA2, BIK, SCUBE1-AS1, PARVB, SMC1B, RIBC2, NHIP, LOC105377205, MAPK12, PLXNB2, BHLHE40-AS1, MIR4790, CPNE9, HRH1,
TAMM41, TIMP4, CCDC174, RNU6-454P, RFTN1, ENSG00000228956, C11orf98P3, ENSG00000271943, AC097639.1, TRANK1, MRPS31P1, SNRK, ZNF852, ENSG00000252410, CDCP1, CCR3, LRRC2, SCAP, VPS26BP1, CDC25A, ZNF589, RBM5, SEMA3F, ENSG00000280422, TLR9,
PPM1M, ITIH3, ITIH4, CACNA1D, MAGI1-IT1, UBA3, ENSG00000270562, EIF4E3, LINC00877, PDZRN3-AS1, ENSG00000241622, ROBO1, LOC124909397, ABI3BP, RDUR, CD47, CD200, AC093010.2, NR1I2, HGD, LOC105374088, ZXDC, ENSG00000288769, RNU2-37P, RUVBL1-AS1,
ACAD9-DT, PLXND1, CARMIL2P1, ENSG00000250129, NUDT16L2P, NUDT16-DT, CPNE4, DZIP1L, MRAS, FAIM, FOXL2, FOXL2NB, RBP1, CLSTN2, SPSB4, PXYLP1, ENSG00000279147, PAQR9, PAQR9-AS1, TM4SF1-AS1, ENSG00000182000, TMEM183BP, SELENOT, LOC101928105, GPR87,
ENSG00000289885, AC117394.2, RAP2B, MISO1, LINC02029, LOC102724479, TMEM212, NLGN1, LINC00501, GNB4, RPL29P34, AC125613.1, ENSG00000276690, SOX2, ENSG00000289435, KLHL6, THPO, ENSG00000289500, EHHADH-AS1, IGF2BP2, SNORD2, OPA1-AS1, ENSG00000229155, AC080129.1, HES1,
ENSG00000225742, GP5, ENSG00000282206, ENSG00000289929, LINC00885, ENSG00000289219, TM4SF19, ENSG00000273331, UBXN7, UBXN7-AS1, NAA50P2, AC092933.2, LRCH3, SLC49A3, FAM193A, STX18, STX18-AS1, AC113615.1, ENSG00000286176, MRFAP1L2, LINC02482, ENSG00000287331, TADA2B, CFAP184, ENSG00000245468,
AFAP1-AS1, FAM86KP, HS3ST1, ENSG00000246095, FBXL5, PROM1, ZEB2P1, KCNIP4, ENSG00000289201, SEL1L3, ENSG00000288940, PGCKA1, TLR1, KLHL5, APBB2, RNA5SP160, ENSG00000249216, GABRA2, CORIN, TXK, AC104066.4, PAICS, PPAT, ENSG00000285711, CXCL1,
EREG, FGF5, ENSG00000284516, MAPK10, C4orf36, AFF1, NUDT9, GPRIN3, ATOH1, TSPAN5, ENSG00000260641, H2AZ1, ENSG00000245322, RPL21P49, ENSG00000224207, SLC9B2, BDH2, CXXC4, GIMD1, DKK2, CAMK2D, LOC105377378, PRSS12, LOC124900774, ENSG00000251526,
H3P15, LARP1B, CLGN, INPP4B, MIR4799, PRSS48, FHDC1, ENSG00000287642, FGA, LRAT, GUCY1A1, AC093817.2, ENSG00000250488, NAF1, CPE, ENSG00000249623, AC080188.1, GALNTL6, ENSG00000288728, GLRA3, LINC01098, WWC2-AS1, ING2, ING2-DT, STOX2,
MIR3945HG, SORBS2, ENSG00000249378, ENSG00000289879, SDHA, CCDC127, ENSG00000260774, ENSG00000286001, AC026740.1, AC122719.2, ENSG00000271119, ENSG00000291055, LINC02102, ROPN1L, ENSG00000250600, BASP1, BASP1-AS1, LOC646012, TAF11L11, ENSG00000248693, ENSG00000249359, AC008825.1, ENSG00000259786, ENSG00000270495, LOC124900637,
AMACR, ENSG00000289791, LOC124900957, ENSG00000290548, NADK2, SLC1A3-AS1, CPLANE1, CPLANE1-AS1, LIFR, LIFR-AS1, MIR3650, FYB1, CCDC152, SELENOP, NIM1K, ENSG00000287540, ITGA2, ITGA2-AS1, FST, SNX18, MCIDAS, CCNO-DT, DIMT1, RNF180, ADAMTS6,
GTF2H2C, FAM169A, ENSG00000271714, F2R, ENSG00000225407, ZBED3, ZBED3-AS1, ANKRD34B, NR2F1-AS1, NR2F1, ELL2, FABP5P5, ENSG00000289337, ERAP2, SLCO4C1, AC010261.1, EPB41L4A, EPB41L4A-DT, MCC, LOC124900192, LOX, ZNF474, ENSG00000247311, ZNF608, CHSY3,
ENSG00000251680, ACSL6, AC063976.1, P4HA2, PDLIM4, SHROOM1, UBE2B, ENSG00000273345, TXNDC15, PITX1, AC008406.3, MACROH2A1, AC026691.1, ENSG00000120709, SNHG4, NRG2, CD14, PCDHA10, PCDHA13, ENSG00000278901, PCDHAC2, AC010223.1, PCDHB3, PCDHGB5, PCDHGA10,
PCDHGC3, DIAPH1-AS1, ENSG00000289478, ENSG00000280047, STK32A, ENSG00000250343, JAKMIP2, SH3TC2, MIR584, SH3TC2-DT, MIR145, MIR378A, AC025437.4, AC025437.5, ENSG00000279204, MIR3142HG, ATP10B, AC011363.1, GABRB2, KCNIP1, KCNIP1-AS1, CEP192P1, RGS14, ENSG00000248996, AC106795.3,
N4BP3, HMGB3P22, LTC4S, CNOT6, LINC01622, FOXF2, MIR6720, LINC02525, PXDC1, ENSG00000270504, NRN1, LOC105374901, AL136361.1, TFAP2A, GCNT2P1, ERVFRD-1, LOC124900221, LOC100130357, AL008729.2, ATXN1, ENSG00000229931, ENSG00000289863, KIF13A, NHLRC1, AL022726.1,
AL512380.2, RIPOR2, LOC105374981, H3C1, ENSG00000289117, H3C5P, H4C6, H2BC9, H3C7, BTN2A2, BTN2A3P, BTN1A1P1, LOC105374988, VN1R12P, AL021918.3, H3C10, H2BC14, H2AC14, H1-5, GABBR1, HLA-F-AS1, ENSG00000227758, ENSG00000273340, TRIM15, ENSG00000229068,
RN7SL353P, ENSG00000237775, ENSG00000204528, MICA-AS1, HCP5, ENSG00000233902, MICB-DT, AIF1, MSH5, MSH5-SAPCD1, CFB, TAP1, RNY4P10, TCP11, MIR7111, FKBP5, MAPK14, ETV7, ENSG00000224666, FGD2, GLP1R, TUBBP9, LINC01276, MDFI, C6orf132,
ATP6V0CP3, BICRAL, ENSG00000245261, CRIP3, TJAP1, TMEM63B, MRPL14, C6orf141, COL21A1, KIAA1586, ZNF451, IRAK1BP1, ELOVL4, LOC124901351, SLC35A1, CNR1, SRSF12, UBE2J1, USP45, GRIK2, POPDC3, ENSG00000289020, RNA5SP212, ENSG00000233511, ENSG00000287268,
LINC02518, LINC02541, LINC02880, TPD52L1, HEY2, CENPW, MTCL3, ENSG00000255330, CCN2, ENSG00000290029, ENSG00000236822, ENSG00000289851, LRP11-AS1, LRP11, RAET1E-AS1, RAET1G, RAET1K, IYD, AKAP12, SYNE1-AS1, LOC115308161, AL355297.2, MIR4466, EZR-AS1, QKI,
ENSG00000270419, AL023775.2, CEP43, Z94721.1, ENSG00000272980, Z94721.3, CCR6, LINC01558, AFDN, FRMD1, AL606970.1, ENSG00000223485, AL049612.1, AL596442.2, AC188617.2, PRKAR1B-AS1, ENSG00000205971, MAD1L1, AMZ1, RN7SKP130, SDK1, SDK1-AS1, ZNF890P, SLC29A4, CYTH3,
ICA1, ENSG00000229970, ENSG00000244239, NXPH1, CDCA7L, ENSG00000289053, ENSG00000253552, HOXA6, HOXA7, ENSG00000278020, ENSG00000277553, ENSG00000224322, ENSG00000235669, PRR15, ENSG00000223813, ENSG00000225264, DPY19L2P3, AC004691.1, PDE1C, AC018637.1, BMPER, ENSG00000231916, ENSG00000226212, LINC00957, ENSG00000285596,
ENSG00000290758, AC017116.1, POLD2, ADCY1, LINC03211, ENSG00000239985, CCT6A3P, VKORC1L1, MIR4650-1, BUD23, DNAJC30, CLDN3, LAT2, CCL24, ZP3, CCDC146, ENSG00000214439, ENSG00000291121, ENSG00000232756, SEMA3C, CACNA2D1, ABCB4, STEAP1, CDK14, TVP23CP1,
GNG11, BET1, CYP3A5, GAL3ST4, ENSG00000289760, NYAP1, SAP25, GIGYF1, ACHE, SERPINE1, AC073517.1, DUS4L, COG5, DUS4L-BCAP29, DLD, LAMB1, NRCAM, LSMEM1, GPR85, LOC107986837, CAV2, CAV2-DT, MET, RNA5SP242, RNA5SP243,
ENSG00000241102, SMO, AC084864.1, KLHDC10, PODXL, CHCHD3, RN7SKP223, LOC124900246, EPHA1-AS1, TAS2R60, CNTNAP2, ENSG00000286171, AC073140.2, RNY3, AC005486.1, LINC01287, EN2-DT, LOC105375610, LOC105375614, AF287957.1, GS1-24F4.2, XKR5, LINC03022, PRSS52P, C8orf74,
FAM167A, ENSG00000284724, RNU6-842P, MICU3, ENSG00000289225, MTUS1-DT, FGL1, SH2D4A, REEP4, SORBS3, RHOBTB2-AS1, LOXL2, ENSG00000289461, EPHX2, CLU, MIR6843, SCARA3, ESCO2, PBK, LOC100130612, AC108449.2, ENSG00000285601, NRG1, IDO1, SNTG1,
RNU6ATAC32P, PLAG1, LINC01602, BHLHE22, VXN, SLCO5A1, SLCO5A1-AS1, TRPA1, JPH1, PKIA, ENSG00000285744, RN7SL107P, LOC124906712, C8orf88, FLJ46284, CIBAR1-DT, FSBP, ENSG00000261437, ESRP1, TSPYL5, SPAG1, SLEAR, AP001208.1, GRHL2, GRHL2-DT,
ENSG00000289048, LOC105369147, ENSG00000251003, ANGPT1, ENSG00000248050, ENSG00000253434, TRPS1, AC016405.2, ZHX2, ENSG00000272384, MTSS1, LOC105375743, ENSG00000253111, LINC02964, LINC00861, PCAT2, CASC11, MYC, MIR1207, GSDMC, MIR30D, LINC02055, PTP4A3, ARC, LOC101928087,
ENSG00000289411, AP006547.1, PSCA, LY6K, LYNX1, LYNX1-SLURP2, LY6E, LOC100310756, TIGD5, AC105219.2, ENSG00000254973, SCRIB, DGAT1, ENSG00000290885, AL158832.1, LOC124902108, GLIS3, ENSG00000228322, ECM1P1, ERMP1, TPD52L3, LINC02851, ENSG00000289185, SNAPC3, RNU6-319P

Transcription factor: ELF1 (E74 like ETS transcription factor 1)
